FK506 binding
Xenopus laevis, Gene Ontology annotations

Binding to a 23-membered macrolide lactone FK506.

Identifier: GO:0005528
Parent terms: is a macrolide binding
Aspect: molecular function
Evidence codes: ISA sequence alignment

Genes annotated directly (1):
- fkbp1a.L (FKBP prolyl isomerase 1A L homeolog): enables, ISA PMID:11341768
